Transcription factor: HELT (helt bHLH transcription factor)
Species: Homo sapiens
Database: ChEA3 tissue library, breast
Content: genes co-expressed with the factor in samples of this tissue

Co-expressed genes (300):
SLC39A7, SEMG1, TSR2, RP11-655G22.2, EPHB6, RP11-342M1.7, RP11-206P5.2, RP1-101G11.2, RARRES2P5, PGGT1BP2, AC004985.12, OR4F4, OR4N5, IGHVII-60-1, SYPL2, RP4-775C13.3, RP11-48L13.1, OR2T29, FABP12P1, BOD1P2, RP11-61F5.1, TRBV5-3, BRD9P1, RPL12P23, TGM7,
RP11-348M3.6, OR5AK1P, MS4A2, DPPA5P2, IFNWP15, RP11-460E7.9, RP3-388N15.2, RP5-944M2.4, OR2AP1, DUXAP4, OR5B2, RP11-545E8.1, OR5AW1P, RP11-736I10.2, CTD-2623H2.7, THA1P, OR2H4P, LCE4A, OR2T5, RP11-659G9.1, TEX21P, RP11-713C19.1, RP11-646E18.3, DDX39AP1, PHB1P10,
CLUHP6, DNAJA1P4, SCRT2, KCNA10, IGHV3OR16-6, OR2A13P, OR5BE1P, OR9A1P, DCAF13P2, NEU2, TRIM64DP, SPDYE20P, RPL36P18, CLCP2, KRTAP16-1, RP11-118B18.3, RP11-41L14.1, RP11-336N8.1, DNMT3L, OR2T2, MED28, RHBDL1, FTLP15, FAM90A27P, IGKV1-35,
ANO7L1, KRTAP9-1, IGKV3D-7, RP5-996D20.3, RPSAP71, GPR101, ACTRT1, PES1P1, PGC, OR2AD1P, RP11-176H8.3, OCM2, UGT2A3P7, UBFD1P1, ADAMTS7P1, RP11-420H19.2, KRT128P, PHB1P1, RP11-332P22.2, AC103564.6, CTD-2535L24.2, FGFR3P5, IGKV2D-24, ZSWIM2, RP11-775L16.1,
LCE2C, AP000797.1, OR5L2, BTNL3, OR5A2, RP11-12D5.4, OR2X1P, ZFC3H1, KIR3DL1, LCE2B, ACKR5, RP11-1K3.1, EFL1P2, LMX1A, ZKSCAN7P1, RP3-406C18.1, DNM1P32, IGHVIII-25-1, OR1D5, DACT2, RP3-508D13.1, RP1-197J16.1, AC022210.2, CFC1, OR5L1,
PKHD1, KPRP, RP11-160C18.4, SPATA31D1, CNOT3, VN1R64P, RP11-684B2.3, GS1-590J6.2, RP11-38O23.3, RP4-775C13.2, FTH1P26, RP11-428P16.2, RP11-583F24.5, FECHP1, OR7E90P, RPL7P51, RP11-738O11.9, RP3-359N14.1, C3orf22, RP11-77G22.2, RP11-440L16.1, ATF4P3, RP11-219I21.1, UTS2R, RPS17P17,
AC002984.2, SLC25A15P3, VN1R69P, AC026150.6, RP11-748L13.7, TXNRD3, SLC25A20, MRPS21P6, ADAM3B, NGB, CCR3, RP11-118N24.2, CTAGE13P, RP11-569D9.5, RP11-578F21.13, OR1C1, MTND4LP31, IFNA4, IFNWP9, VN1R13P, CTB-147C22.3, NUTM2HP, RP11-254A17.1, OR2Q1P, CTF2P,
AC007618.3, RP11-284H12.1, HMX1, AL356289.1, OR7G2, RP11-62G11.1, CTC-233O10.1, SLC6A19, EPX, OVOL3, KPLCE, DISP3, RP11-179G8.1, KRT71, RP11-382B18.6, PRAMEF7, MRPL9P1, IGHV3-37, ACTL6B, RPL17P45, RPL3P9, DNAJA1P2, GZMB, PLET1, FOXE3,
MTND3P24, AC012493.1, TRAV8-5, PRAMEF32P, SRRT, RP11-430H12.2, CTD-2033D24.2, OR10H3, RP11-680G24.1, RP11-727A23.8, AC011515.2, RP11-367J7.4, GAGE12F, GAGE12G, PSG6, OR5H1, OR6X1, CICP3, RP11-419L20.2, CBX1P4, LCE3A, GSX1, NANOGP6, NBPF21P, RPL23AP27,
SIGLEC5, RP11-344G13.2, RP11-362B23.1, RPSAP64, GJC1, AC092159.1, SIN3B, SAGE4P, ARL2BPP5, IFNA12P, CCDC188, PXMP4, RP11-552J9.12, TIMM17BP1, AC114760.1, FOXRED1, AC092638.1, AC105342.1, RP11-335F8.2, LCE6A, DUOXA2, TEX46, B4GAT1, CUBNP2, ST14,
GABRG1, CFTRP2, FGFRL1, MICC, RPL31P57, CHRFAM7A, IGKV2D-36, C11orf52, SPIRE2, CYP4F9P, CHRM1, RBMXL3, AC093106.6, VSIG10L, LCE1D, IGKV2-10, GSG1L2, SOWAHA, RP11-25P11.2, PRR20C, VTA1P2, RP11-813B8.1, RP11-32A1.2, SUMO2P19, ACAD8,
IGKV1D-35, RP11-805F19.4, OR10A3, RP11-134N8.2, YBX3P1, FCAMR, LCE2A, SERTM2, TRPV6, C2CD2L, GAGE1, OR4A17P, SHD, PLA2G12B, ALOXE3, ATG16L2, RP11-428P16.3, OR7E28P, WBP1LP6, AC096649.1, EVX2, GUCY2D, RP11-618M23.1, CT45A3, GAGE2A
